# protoporphyrin IX CTD 00001323

Organism: Homo sapiens
Source: Enrichr library DSigDB
Set type: genes related to a drug: targets, kinase assay hits, perturbation signatures and literature links
Resource: http://tanlab.ucdenver.edu/DSigDB/DSigDBv1.0/

Genes (59):
- ADRB2 (adrenoceptor beta 2)
- ATG4B (autophagy related 4B cysteine peptidase)
- ATP7B (ATPase copper transporting beta)
- CASP3 (caspase 3)
- CASP6 (caspase 6)
- CASP8 (caspase 8)
- CTDSP1 (CTD small phosphatase 1)
- CYP1A2 (cytochrome P450 family 1 subfamily A member 2)
- DNMT1 (DNA methyltransferase 1)
- DRD3 (dopamine receptor D3)
- EGFR (epidermal growth factor receptor)
- EPAS1 (endothelial PAS domain protein 1)
- ESR1 (estrogen receptor 1)
- FEN1 (flap structure-specific endonuclease 1)
- FOS (Fos proto-oncogene, AP-1 transcription factor subunit)
- GNAI1 (G protein subunit alpha i1)
- GSTO1 (glutathione S-transferase omega 1)
- HIF1A (hypoxia inducible factor 1 subunit alpha)
- HSP90AA1 (heat shock protein 90 alpha family class A member 1)
- KMT2A (lysine methyltransferase 2A)
- LARGE1 (LARGE xylosyl- and glucuronyltransferase 1)
- MAP4K2 (mitogen-activated protein kinase kinase kinase kinase 2)
- MAPT (microtubule associated protein tau)
- MBD2 (methyl-CpG binding domain protein 2)
- MCL1 (MCL1 apoptosis regulator, BCL2 family member)
- MMP2 (matrix metallopeptidase 2)
- NOS3 (nitric oxide synthase 3)
- NR3C1 (nuclear receptor subfamily 3 group C member 1)
- PADI4 (peptidyl arginine deiminase 4)
- PAFAH1B3 (platelet activating factor acetylhydrolase 1b catalytic subunit 3)
- PAFAH2 (platelet activating factor acetylhydrolase 2)
- PLA2G7 (phospholipase A2 group VII)
- PLAT (plasminogen activator, tissue type)
- PLK1 (polo like kinase 1)
- POLB (DNA polymerase beta)
- POLH (DNA polymerase eta)
- POLI (DNA polymerase iota)
- POLK (DNA polymerase kappa)
- PPP1CA (protein phosphatase 1 catalytic subunit alpha)
- PRMT1 (protein arginine methyltransferase 1)
- PSIP1 (PC4 and SRSF1 interacting protein 1)
- RGS12 (regulator of G protein signaling 12)
- RGS4 (regulator of G protein signaling 4)
- RNASEH1 (ribonuclease H1)
- SLC2A1 (solute carrier family 2 member 1)
- SUMO1 (small ubiquitin like modifier 1)
- THRB (thyroid hormone receptor beta)
- TNF (tumor necrosis factor)
- TNNC1 (troponin C1, slow skeletal and cardiac type)
- TNNI3 (troponin I3, cardiac type)
- TNNT2 (troponin T2, cardiac type)
- TRA (T cell receptor alpha locus)
- UCHL5 (ubiquitin C-terminal hydrolase L5)
- UHRF1 (ubiquitin like with PHD and ring finger domains 1)
- USP1 (ubiquitin specific peptidase 1)
- VCAM1 (vascular cell adhesion molecule 1)
- VDR (vitamin D receptor)
- WRN (WRN RecQ like helicase)
- YWHAG (tyrosine 3-monooxygenase/tryptophan 5-monooxygenase activation protein gamma)
